Organism: Schizosaccharomyces pombe
Source: PomBase single-locus phenotype annotations

Genes whose perturbation gives this phenotype (1):
- snz1 (pyridoxal 5'-phosphate synthase (glutamine hydrolyzing)): snz1delta (deletion, cell growth assay) PMID:15701794

Phenotype: growth auxotrophic for pyridoxine
Auxotrophy in which a cell is unable to synthesize pyridoxine, and therefore requires pyridoxine in the medium for vegetative cell growth.
Identifier: FYPO:0003367
Synonyms: growth auxotrophic for pyridoxine during vegetative growth; pyridoxine auxotrophy
Parent terms: is a auxotrophy
